TRIM44 (Homo sapiens): relations recorded in MSigDB transcription factor motif sets

TRIM44 has its expression controlled by ELK1; ETS1; FOXA1; GABPA; GABPB1; GABPB2; TCF3.